Organism: Gallus gallus
Source: Gene Ontology annotations
Aspect: molecular function
Evidence codes: IBA biological aspect of ancestor

Genes annotated directly (1):
- IL9R (interleukin 9 receptor): enables, IBA

GO term: interleukin-9 binding
Binding to interleukin-9.
Identifier: GO:0019983
Synonyms: IL-9 binding
Parent terms: is a growth factor binding; is a cytokine binding
